Organism: Homo sapiens
Source: Harmonizome dataset MotifMap Predicted Transcription Factor Targets
Set type: transcription factor
Association: target gene-transcription factor associations predicted using known transcription factor binding site motifs
Measurement: association by computational motif search

Genes (20):
LOC643355, H2AC6, SMARCA2, NFE2L1, H2AC20, H2BC14, ADGRL2, ANKRD13A, TMEM39B, GRAP2, GADD45A, CDC25B, H2BC18, KIAA1217, BNC2, SPRED1, ZHX2, MIR548I4, CSRNP3, POU2F1

Set: POU2F3
POU class 2 homeobox 3. This gene encodes a member of the POU domain family of transcription factors. POU domain transcription factors bind to a specific octamer DNA motif and regulate cell type-specific differentiation pathways. The encoded protein is primarily expressed in the epidermis, and plays a critical role in keratinocyte proliferation and differentiation. The encoded protein is also a candidate tumor suppressor protein, and aberrant promoter methylation of this gene may play a role in cervical cancer. Alternatively spliced transcript variants encoding multiple isoforms have been observed for this gene. [provided by RefSeq, Sep 2011] (NCBI Entrez Gene Database, 25833)
